Factor: HOXA13 (homeobox A13)
Species: Homo sapiens
Database: GTRD 20.06
Method: at least one ChIP-seq meta-cluster of the factor in the promoter, -1000 to +100 bp from the transcription start site

Bound genes (58):
- AC015795.1
- AL355112.1
- ALDH1A2 (aldehyde dehydrogenase 1 family member A2)
- ARFIP2 (ARF interacting protein 2)
- CCT2 (chaperonin containing TCP1 subunit 2)
- CDK7 (cyclin dependent kinase 7)
- CNOT7 (CCR4-NOT transcription complex subunit 7)
- CROCCP2 (CROCC pseudogene 2)
- DYNC2I2 (dynein 2 intermediate chain 2)
- EDC3 (enhancer of mRNA decapping 3)
- ENSG00000186301
- ENSG00000239523
- HACD2 (3-hydroxyacyl-CoA dehydratase 2)
- HOXA-AS3 (HOXA cluster antisense RNA 3)
- HOXA11-AS (HOXA11 antisense RNA)
- HOXA9 (homeobox A9)
- HOXB8 (homeobox B8)
- ISY1 (ISY1 spliceosome associated protein)
- ISY1-RAB43 (ISY1-RAB43 readthrough)
- KCTD21 (potassium channel tetramerization domain containing 21)
- KHDC4 (KH domain containing 4, pre-mRNA splicing factor)
- LINC00881 (long independently transcribed non-coding RNA 881)
- LINC01635 (long independently transcribed non-coding RNA 1635)
- LINC02889 (long independently transcribed non-coding RNA 2889)
- MAGOHB (mago homolog B, exon junction complex subunit)
- MIR3913-1 (microRNA 3913-1)
- MMAB (metabolism of cobalamin associated B)
- MVK (mevalonate kinase)
- NAPA (NSF attachment protein alpha)
- ORMDL1 (ORMDL sphingolipid biosynthesis regulator 1)
- PARP16 (poly(ADP-ribose) polymerase family member 16)
- PIGO (phosphatidylinositol glycan anchor biosynthesis class O)
- PIGO-AS1 (PIGO antisense RNA 1)
- PLSCR4 (phospholipid scramblase 4)
- PMS1 (PMS1 homolog 1, mismatch repair system component)
- POC5 (POC5 centriolar protein)
- PTPN11 (protein tyrosine phosphatase non-receptor type 11)
- RCCD1 (RCC1 domain containing 1)
- RNU6-952P (RNA, U6 small nuclear 952, pseudogene)
- RPL6 (ribosomal protein L6)
- RPL7L1 (ribosomal protein L7 like 1)
- RPL7P30 (ribosomal protein L7 pseudogene 30)
- RPUSD4 (RNA pseudouridine synthase D4)
- SFSWAP (splicing factor SWAP)
- SIRAL1 (SIR2 antiphage like 1)
- SLC12A9 (solute carrier family 12 member 9)
- SLC35B1 (solute carrier family 35 member B1)
- SLC4A1AP (solute carrier family 4 member 1 adaptor protein)
- SMU1 (SMU1 DNA replication regulator and spliceosomal factor)
- SNCAIP-AS3 (SNCAIP antisense RNA 3)
- SNORA24B (small nucleolar RNA, H/ACA box 24B)
- SUPT7L (SPT7 like, STAGA complex subunit gamma)
- TIMM10B (translocase of inner mitochondrial membrane 10B)
- TRMO (tRNA methyltransferase O)
- TSN (translin)
- TXN2 (thioredoxin 2)
- USP35 (ubiquitin specific peptidase 35)
- VPS37A (VPS37A subunit of ESCRT-I)
